NDUFB10 (Homo sapiens): relations recorded in curated interaction databases

NDUFB10 interacts with ACTB (BioGRID) [PMID 31536960]; AGPS (BioGRID) [PMID 31536960]; AIFM1 (IntAct/BioGRID) [PMID 29568061, 34079125]; ALDH1B1 (BioGRID) [PMID 31536960]; APOO (BioGRID) [PMID 32877691]; ATAD3A (IntAct) [PMID 22453275]; ATP5F1A (BioGRID) [PMID 31536960]; ATP5F1B (BioGRID) [PMID 31536960]; ATP5PD (BioGRID) [PMID 31536960]; ATP5PO (BioGRID) [PMID 26344197, 31536960]; ATP6V1B2 (BioGRID) [PMID 31536960]; BCAP31 (BioGRID) [PMID 26344197]; CANX (BioGRID) [PMID 31536960]; CBX1 (BioGRID) [PMID 35271311]; CCDC90B (BioGRID) [PMID 32877691]; CCNF (BioGRID) [PMID 33729478]; CHCHD4 (IntAct) [PMID 26387864]; COA3 (BioGRID) [PMID 31536960]; CORO1B (BioGRID) [PMID 31536960]; COX4I1 (BioGRID) [PMID 34079125]; COX5A (BioGRID) [PMID 31536960]; COX6C (BioGRID) [PMID 31536960]; COX7C (BioGRID) [PMID 31536960]; CYC1 (BioGRID) [PMID 22939629, 26344197]; DIABLO (BioGRID) [PMID 32877691].
NDUFB10 interacts with DNAJA3 (BioGRID) [PMID 33957083]; DNAJB8 (BioGRID) [PMID 33957083]; DNAJC15 (BioGRID) [PMID 33957083]; DNAJC30 (BioGRID) [PMID 33957083, 33961781]; DUX4L9 (IntAct/BioGRID) [PMID 26816005]; EGLN3 (BioGRID) [PMID 26972000]; FAM9B (IntAct/BioGRID) [PMID 25416956, 32296183]; FAS (BioGRID) [PMID 34917906]; FHIP2B (IntAct) [PMID 34882091]; FKBP8 (BioGRID) [PMID 22939629]; FOXRED1 (BioGRID) [PMID 25678554]; GATD3 (BioGRID) [PMID 32877691]; H4C1 (BioGRID) [PMID 30804502]; H4C11 (BioGRID) [PMID 30804502]; H4C12 (BioGRID) [PMID 30804502]; H4C13 (BioGRID) [PMID 30804502]; H4C14 (BioGRID) [PMID 30804502]; H4C15 (BioGRID) [PMID 30804502]; H4C16 (BioGRID) [PMID 30804502]; H4C2 (BioGRID) [PMID 30804502]; H4C3 (BioGRID) [PMID 30804502]; H4C4 (BioGRID) [PMID 30804502]; H4C5 (BioGRID) [PMID 30804502]; H4C6 (BioGRID) [PMID 30804502]; H4C8 (BioGRID) [PMID 30804502].
NDUFB10 interacts with H4C9 (BioGRID) [PMID 30804502]; HADHB (BioGRID) [PMID 31536960]; HGS (IntAct/BioGRID) [PMID 32296183]; HSCB (IntAct/BioGRID) [PMID 28380382]; HTR2A (IntAct/DIP/HPRD) [PMID 16537434]; HTT (IntAct) [PMID 17500595, 32814053]; IMMP1L (IntAct/BioGRID) [PMID 31617661]; ITFG1 (BioGRID) [PMID 25437307]; KIF20A (BioGRID) [PMID 31586073]; LACTB (IntAct/BioGRID) [PMID 31617661]; LIG4 (BioGRID) [PMID 22990118]; LMBR1L (BioGRID) [PMID 31073040]; LRRC59 (BioGRID) [PMID 31536960]; MAPK6 (IntAct/BioGRID) [PMID 26972000]; MAPT (IntAct) [PMID 32812023, 35063084]; MCCC2 (BioGRID) [PMID 31536960]; MCUB (BioGRID) [PMID 32877691]; MCUR1 (BioGRID) [PMID 32877691]; MRPL13 (BioGRID) [PMID 22939629]; MRPS7 (BioGRID) [PMID 26344197]; MT-ND1 (IntAct) [PMID 19688755]; MT-ND4 (IntAct) [PMID 19688755]; MTARC1 (BioGRID) [PMID 22939629]; MTCH2 (BioGRID) [PMID 31536960]; MTMR1 (BioGRID) [PMID 35271311].
NDUFB10 interacts with MYCN (BioGRID) [PMID 35013218]; NCAPD3 (IntAct) [PMID 29028794]; NDUFA1 (BioGRID) [PMID 33961781]; NDUFA10 (IntAct) [PMID 19688755]; NDUFA11 (IntAct) [PMID 19688755]; NDUFA12 (IntAct/BioGRID) [PMID 19688755, 24344204, 31536960]; NDUFA13 (IntAct/BioGRID) [PMID 19688755, 33961781]; NDUFA2 (IntAct/BioGRID) [PMID 19688755, 31536960]; NDUFA4 (IntAct/BioGRID) [PMID 19688755, 27499296]; NDUFA5 (IntAct/BioGRID) [PMID 19688755, 22939629]; NDUFA6 (IntAct) [PMID 12611891, 19688755]; NDUFA7 (IntAct/BioGRID) [PMID 19688755, 31536960, 33961781]; NDUFA8 (IntAct/BioGRID) [PMID 19688755, 31536960]; NDUFA9 (IntAct/BioGRID) [PMID 19688755, 24344204, 26344197, 33961781]; NDUFAF3 (IntAct/BioGRID) [PMID 24344204]; NDUFAF4 (BioGRID) [PMID 27499296]; NDUFB1 (BioGRID) [PMID 31536960]; NDUFB11 (IntAct/BioGRID) [PMID 19688755, 22939629, 28514442, 31536960, 33961781]; NDUFB3 (IntAct/BioGRID) [PMID 19688755, 33961781]; NDUFB5 (IntAct/BioGRID) [PMID 19688755, 28514442, 31536960, 33961781]; NDUFB7 (IntAct/BioGRID) [PMID 19688755, 22939629, 31536960]; NDUFB8 (IntAct) [PMID 19688755]; NDUFB9 (IntAct/BioGRID) [PMID 19688755, 22939629, 31536960]; NDUFC2 (IntAct/BioGRID) [PMID 19688755, 33961781]; NDUFS1 (IntAct/BioGRID) [PMID 19688755, 22939629, 26344197, 31536960].
NDUFB10 interacts with NDUFS2 (IntAct) [PMID 19688755]; NDUFS3 (IntAct/BioGRID) [PMID 19688755, 24344204, 26186194, 27499296]; NDUFS4 (IntAct/BioGRID) [PMID 19688755, 24344204, 31536960]; NDUFS5 (IntAct/BioGRID) [PMID 19688755, 24344204, 31536960, 33961781]; NDUFS6 (IntAct/BioGRID) [PMID 19688755, 28514442, 31536960, 33961781]; NDUFS7 (IntAct/BioGRID) [PMID 19688755, 22939629]; NDUFS8 (IntAct/BioGRID) [PMID 19688755, 31536960]; NDUFV1 (IntAct/BioGRID) [PMID 19688755, 22939629]; NDUFV2 (IntAct/BioGRID) [PMID 19688755, 26344197, 33961781]; NDUFV3 (IntAct/BioGRID) [PMID 19688755, 33961781]; NIPSNAP1 (BioGRID) [PMID 31536960]; OMA1 (IntAct/BioGRID) [PMID 31617661]; OPTN (BioGRID) [PMID 31723608]; PARL (IntAct/BioGRID) [PMID 31617661]; PDHB (BioGRID) [PMID 31536960]; PHB1 (BioGRID) [PMID 31536960]; PHB2 (BioGRID) [PMID 31536960]; PIK3R2 (BioGRID) [PMID 35271311]; PLEKHA4 (BioGRID) [PMID 31091453]; POLR1C (IntAct/BioGRID) [PMID 32296183]; PTPN22 (BioGRID) [PMID 27432908]; RANBP9 (BioGRID) [PMID 35833506]; RCN2 (BioGRID) [PMID 31536960]; RIGI (BioGRID) [PMID 32513696]; RIPK4 (IntAct/BioGRID) [PMID 26972000].
NDUFB10 interacts with RMND1 (BioGRID) [PMID 32877691]; RNF181 (BioGRID) [PMID 26398855]; RYBP (IntAct) [PMID 34316702]; SFXN1 (BioGRID) [PMID 34079125]; SLC15A3 (IntAct/BioGRID) [PMID 30833792]; SLC25A12 (BioGRID) [PMID 32877691]; SLC25A24 (BioGRID) [PMID 31536960]; SLC25A3 (BioGRID) [PMID 26344197]; SLC25A51 (BioGRID) [PMID 32877691]; SPARC (BioGRID) [PMID 31536960]; SPRED1 (IntAct) [PMID 32814053]; SSB (IntAct) [PMID 32814053]; SURF1 (BioGRID) [PMID 32877691]; TIMMDC1 (IntAct/BioGRID) [PMID 24344204]; TMED2 (BioGRID) [PMID 35271311]; TMEM185A (IntAct) [PMID 32814053]; TMEM70 (BioGRID) [PMID 32877691]; TPM1 (BioGRID) [PMID 26344197]; TPM2 (BioGRID) [PMID 26344197]; TPM3 (BioGRID) [PMID 26344197]; TPM4 (BioGRID) [PMID 26344197]; TRIM67 (BioGRID) [PMID 36215168]; TSC1 (IntAct) [PMID 17355907]; TUFM (BioGRID) [PMID 31536960]; UBE2DNL (IntAct) [PMID 19549727].
NDUFB10 interacts with UNC93B1 (IntAct/BioGRID) [PMID 30833792]; UPF1 (BioGRID) [PMID 15231747]; UQCC3 (BioGRID) [PMID 22939629]; UQCRC2 (BioGRID) [PMID 31536960]; VDAC1 (BioGRID) [PMID 31536960]; VIRMA (BioGRID) [PMID 29507755]; XRN1 (BioGRID) [PMID 15231747]; YBX3 (BioGRID) [PMID 22939629]; ZRANB1 (BioGRID) [PMID 35944360].
NDUFB10 is affected by FAD (IntAct) [PMID 14681455, 16756485, 16828051, 24344204, 30030361]; FMN(3-) (IntAct) [PMID 14681455, 16756485, 16828051, 24344204, 30030361]; Fe2S2 iron-sulfur cluster (IntAct) [PMID 14681455, 16756485, 16828051, 24344204, 30030361]; Fe4S4 iron-sulfur cluster (IntAct) [PMID 14681455, 16756485, 16828051, 24344204, 30030361]; iron-sulfur cluster (IntAct) [PMID 14681455, 16756485, 16828051, 24344204, 30030361].
NDUFB10 is in a complex with MT-ND1 (IntAct/CORUM) [PMID 12611891, 14681455, 16756485, 16828051, 24344204, 30030361]; MT-ND2 (IntAct/CORUM) [PMID 12611891, 14681455, 16756485, 16828051, 24344204, 30030361]; MT-ND3 (IntAct/CORUM) [PMID 12611891, 14681455, 16756485, 16828051, 24344204, 30030361]; MT-ND4 (IntAct/CORUM) [PMID 14681455, 15317750, 16756485, 16828051, 24344204, 30030361]; MT-ND4L (IntAct/CORUM) [PMID 12611891, 14681455, 16756485, 16828051, 24344204, 30030361]; MT-ND5 (IntAct/CORUM) [PMID 12611891, 14681455, 15317750, 16756485, 16828051, 24344204 and 1 more]; MT-ND6 (IntAct/CORUM) [PMID 12611891, 14681455, 16756485, 16828051, 24344204, 30030361]; NDUFA1 (IntAct/CORUM) [PMID 12611891, 14681455, 16756485, 16828051, 24344204, 30030361]; NDUFA10 (IntAct/CORUM) [PMID 12611891, 14681455, 16756485, 16828051, 24344204, 30030361]; NDUFA11 (IntAct/CORUM) [PMID 12611891, 14681455, 16756485, 16828051, 24344204, 30030361]; NDUFA12 (IntAct/CORUM) [PMID 12611891, 14681455, 16756485, 16828051, 24344204, 30030361]; NDUFA13 (IntAct/CORUM) [PMID 12611891, 14681455, 16756485, 16828051, 24344204, 30030361]; NDUFA2 (IntAct/CORUM) [PMID 12611891, 14681455, 16756485, 16828051, 24344204, 30030361]; NDUFA3 (IntAct/CORUM) [PMID 12611891, 14681455, 16756485, 16828051, 24344204, 30030361]; NDUFA4 (CORUM) [PMID 12611891, 15317750]; NDUFA5 (IntAct/CORUM) [PMID 12611891, 14681455, 16756485, 16828051, 24344204, 30030361]; NDUFA6 (IntAct/CORUM) [PMID 12611891, 14681455, 16756485, 16828051, 24344204, 30030361]; NDUFA7 (IntAct/CORUM) [PMID 12611891, 14681455, 16756485, 16828051, 24344204, 30030361]; NDUFA8 (IntAct/CORUM) [PMID 12611891, 14681455, 16756485, 16828051, 24344204, 30030361]; NDUFA9 (IntAct/CORUM) [PMID 12611891, 14681455, 16756485, 16828051, 24344204, 30030361]; NDUFAB1 (IntAct/CORUM) [PMID 12611891, 14681455, 15317750, 16756485, 16828051, 24344204 and 1 more]; NDUFB1 (IntAct/CORUM) [PMID 12611891, 14681455, 15317750, 16756485, 16828051, 24344204 and 1 more]; NDUFB11 (IntAct/CORUM) [PMID 12611891, 14681455, 15317750, 16756485, 16828051, 24344204 and 1 more]; NDUFB2 (IntAct/CORUM) [PMID 12611891, 14681455, 15317750, 16756485, 16828051, 24344204 and 1 more]; NDUFB3 (IntAct/CORUM) [PMID 12611891, 14681455, 15317750, 16756485, 16828051, 24344204 and 1 more].
NDUFB10 is in a complex with NDUFB4 (IntAct/CORUM) [PMID 12611891, 14681455, 15317750, 16756485, 16828051, 24344204 and 1 more]; NDUFB5 (IntAct/CORUM) [PMID 12611891, 14681455, 15317750, 16756485, 16828051, 24344204 and 1 more]; NDUFB6 (IntAct/CORUM) [PMID 12611891, 14681455, 15317750, 16756485, 16828051, 24344204 and 1 more]; NDUFB7 (IntAct/CORUM) [PMID 12611891, 14681455, 15317750, 16756485, 16828051, 24344204 and 1 more]; NDUFB8 (IntAct/CORUM) [PMID 12611891, 14681455, 15317750, 16756485, 16828051, 24344204 and 1 more]; NDUFB9 (IntAct/CORUM) [PMID 12611891, 14681455, 15317750, 16756485, 16828051, 24344204 and 1 more]; NDUFC1 (IntAct/CORUM) [PMID 12611891, 14681455, 16756485, 16828051, 24344204, 30030361]; NDUFC2 (IntAct/CORUM) [PMID 12611891, 14681455, 15317750, 16756485, 16828051, 24344204 and 1 more]; NDUFS1 (IntAct/CORUM) [PMID 12611891, 14681455, 16756485, 16828051, 24344204, 30030361]; NDUFS2 (IntAct/CORUM) [PMID 12611891, 14681455, 16756485, 16828051, 24344204, 30030361]; NDUFS3 (IntAct/CORUM) [PMID 12611891, 14681455, 16756485, 16828051, 24344204, 30030361]; NDUFS4 (IntAct/CORUM) [PMID 12611891, 14681455, 16756485, 16828051, 24344204, 30030361]; NDUFS5 (IntAct/CORUM) [PMID 12611891, 14681455, 16756485, 16828051, 24344204, 30030361]; NDUFS6 (IntAct/CORUM) [PMID 12611891, 14681455, 16756485, 16828051, 24344204, 30030361]; NDUFS7 (IntAct/CORUM) [PMID 12611891, 14681455, 16756485, 16828051, 24344204, 30030361]; NDUFS8 (IntAct/CORUM) [PMID 12611891, 14681455, 16756485, 16828051, 24344204, 30030361]; NDUFV1 (IntAct/CORUM) [PMID 12611891, 14681455, 16756485, 16828051, 24344204, 30030361]; NDUFV2 (IntAct/CORUM) [PMID 12611891, 14681455, 16756485, 16828051, 24344204, 30030361]; NDUFV3 (IntAct/CORUM) [PMID 12611891, 14681455, 16756485, 16828051, 24344204, 30030361].